PC(20:2(11Z,14Z)/24:1(15Z))
Homo sapiens, Harmonizome dataset HMDB Metabolites of Enzymes

Link: http://www.hmdb.ca/metabolites/HMDB08356
Set type: metabolite
Association: protein-metabolite associations by manual literature curation
Measurement: association by literature curation

Genes (77):
- PCYT1B (phosphate cytidylyltransferase 1B, choline)
- LPCAT1 (lysophosphatidylcholine acyltransferase 1)
- ATP11A (ATPase phospholipid transporting 11A)
- PITPNM3 (PITPNM family member 3)
- PLA2G4B (phospholipase A2 group IVB)
- PLD2 (phospholipase D2)
- SGMS1 (sphingomyelin synthase 1)
- PTDSS1 (phosphatidylserine synthase 1)
- PEBP1 (phosphatidylethanolamine binding protein 1)
- PLB1 (phospholipase B1)
- PLA2G6 (phospholipase A2 group VI)
- PLA2G4F (phospholipase A2 group IVF)
- PLA2G2F (phospholipase A2 group IIF)
- ATP8A1 (ATPase phospholipid transporting 8A1)
- PLA2G2E (phospholipase A2 group IIE)
- ATP11B (ATPase phospholipid transporting 11B (putative))
- ATP9A (ATPase phospholipid transporting 9A)
- PLCD3 (phospholipase C delta 3)
- PLTP (phospholipid transfer protein)
- PNPLA6 (patatin like domain 6, lysophospholipase)
- BDH1 (3-hydroxybutyrate dehydrogenase 1)
- LRAT (lecithin retinol acyltransferase)
- SGMS2 (sphingomyelin synthase 2)
- PLD6 (phospholipase D family member 6)
- ATP11C (ATPase phospholipid transporting 11C (ATP11C blood group))
- PLSCR2 (phospholipid scramblase 2)
- PLSCR3 (phospholipid scramblase 3)
- PLA2G4A (phospholipase A2 group IVA)
- PITPNM2 (phosphatidylinositol transfer protein membrane associated 2)
- PLA2G2D (phospholipase A2 group IID)
- PLSCR5 (phospholipid scramblase family member 5)
- ATP10A (ATPase phospholipid transporting 10A (putative))
- PEMT (phosphatidylethanolamine N-methyltransferase)
- ATP8B4 (ATPase phospholipid transporting 8B4 (putative))
- PLSCR1 (phospholipid scramblase 1)
- PLA2G5 (phospholipase A2 group V)
- ARFGAP1 (ARF GTPase activating protein 1)
- SCGB1A1 (secretoglobin family 1A member 1)
- ATP8B2 (ATPase phospholipid transporting 8B2)
- PLD1 (phospholipase D1)
- PLA2G10 (phospholipase A2 group X)
- PLD3 (phospholipase D family member 3)
- ATP8B1 (ATPase phospholipid transporting 8B1)
- LYPLA1 (lysophospholipase 1)
- PLA2G4E (phospholipase A2 group IVE)
- PLA2G2C (phospholipase A2 group IIC)
- PITPNM1 (phosphatidylinositol transfer protein membrane associated 1)
- PLA2G4D (phospholipase A2 group IVD)
- PCYT1A (phosphate cytidylyltransferase 1A, choline)
- CLC (Charcot-Leyden crystal galectin)
- ATP10B (ATPase phospholipid transporting 10B (putative))
- ATP8A2 (ATPase phospholipid transporting 8A2)
- LPCAT2 (lysophosphatidylcholine acyltransferase 2)
- PITPNB (phosphatidylinositol transfer protein beta)
- APOA5 (apolipoprotein A5)
- MOGAT2 (monoacylglycerol O-acyltransferase 2)
- PLA2G15 (phospholipase A2 group XV)
- CEPT1 (choline/ethanolamine phosphotransferase 1)
- ABCB4 (ATP binding cassette subfamily B member 4)
- ATP10D (ATPase phospholipid transporting 10D (putative))
- LPCAT3 (lysophosphatidylcholine acyltransferase 3)
- LYPLA2 (lysophospholipase 2)
- PLA2G12B (phospholipase A2 group XIIB)
- PLA2G1B (phospholipase A2 group IB)
- PEBP4 (phosphatidylethanolamine binding protein 4)
- CHPT1 (choline phosphotransferase 1)
- LCAT (lecithin-cholesterol acyltransferase)
- PCTP (phosphatidylcholine transfer protein)
- PLSCR4 (phospholipid scramblase 4)
- CHKA (choline kinase alpha)
- PLA2G12A (phospholipase A2 group XIIA)
- PLA2G4C (phospholipase A2 group IVC)
- ATP8B3 (ATPase phospholipid transporting 8B3)
- PITPNA (phosphatidylinositol transfer protein alpha)
- PLA2G3 (phospholipase A2 group III)
- PLD4 (phospholipase D family member 4)
- PLA2G2A (phospholipase A2 group IIA)
